circumvallate papillae
Mus musculus, Alliance of Genome Resources curated wild-type expression

Identifier: EMAPA:18271
Parent terms: is a tongue papillae; part of tongue epithelium
Aspect: anatomical structure

Genes expressed here (52):
- Tas1r3 (taste receptor, type 1, member 3): (TS28, RNA in situ) PMID:15780750; (TS28, RNA in situ) PMID:16805797
- Calca (calcitonin/calcitonin-related polypeptide, alpha): (TS28, immunohistochemistry) PMID:8896700; (TS23, immunohistochemistry) PMID:8896700; 5 more
- Krt5 (keratin 5): (TS28, immunohistochemistry) PMID:19038788
- Pkd1l3 (polycystic kidney disease 1 like 3): (TS28, RNA in situ) PMID:16805797
- Tph1 (tryptophan hydroxylase 1): (TS27, immunohistochemistry) PMID:16989820; (TS25, RT-PCR) PMID:16989820; 3 more
- Grhl3 (grainyhead like transcription factor 3): (TS23, RNA in situ) PMID:27586853; (TS22, RNA in situ) PMID:27586853
- Eya2 (EYA transcriptional coactivator and phosphatase 2): (TS22, knock-in reporter) PMID:37181748; (TS24, knock-in reporter) PMID:37181748; 2 more
- Gng13 (guanine nucleotide binding protein (G protein), gamma 13): (TS28, RT-PCR) PMID:24367558
- Sox10 (SRY (sex determining region Y)-box 10): (TS27, RNA in situ) PMID:32098606
- Tas2r119 (taste receptor, type 2, member 119): (TS28, RT-PCR) PMID:24367558
- Sox2 (SRY (sex determining region Y)-box 2): (TS25, knock-in reporter) PMID:17015430; (TS28, knock-in reporter) PMID:17015430; 2 more
- Tubb3 (tubulin, beta 3 class III): (TS22, immunohistochemistry) PMID:12480135; (TS26, immunohistochemistry) PMID:37181748; 1 more
- Tas2r108 (taste receptor, type 2, member 108): (TS28, RT-PCR) PMID:24367558
- Cdh1 (cadherin 1): (TS28, immunohistochemistry) PMID:32098606
- Shh (sonic hedgehog signaling molecule): (TS23, RNA in situ) PMID:19014928; (TS23, RNA in situ) PMID:10096602; 3 more
- Krt14 (keratin 14): (TS27, immunohistochemistry) PMID:19038788; (TS27, immunohistochemistry) PMID:27287879; 2 more
- Avil (advillin): (TS27, knock-in reporter) PMID:18160648
- Gnb3 (guanine nucleotide binding protein (G protein), beta 3): (TS28, RT-PCR) PMID:24367558
- Snap25 (synaptosomal-associated protein 25): (TS28, immunohistochemistry) PMID:32098606
- Eno2 (enolase 2, gamma neuronal): (TS23, immunohistochemistry) PMID:8896700; (TS28, immunohistochemistry) PMID:8896700; 3 more
- Six4 (sine oculis-related homeobox 4): (TS27, RNA in situ) PMID:21978088; (TS23, RNA in situ) PMID:21978088; 1 more
- Bcl11b (B cell leukemia/lymphoma 11B): (TS28, immunohistochemistry) PMID:27287879; (TS27, immunohistochemistry) PMID:27287879; 1 more
- Rock1 (Rho-associated coiled-coil containing protein kinase 1): (TS23, immunohistochemistry) PMID:19014928
- Ddc (dopa decarboxylase): (TS26, immunohistochemistry) PMID:21322090
- Uchl1 (ubiquitin carboxy-terminal hydrolase L1): (TS22, immunohistochemistry) PMID:8896700; (TS22, immunohistochemistry) PMID:21978088; 12 more
- Trcg1 (taste receptor cell gene 1): (TS28, RNA in situ) PMID:15780750; (TS28, RT-PCR) PMID:15780750
- Adgrf3 (adhesion G protein-coupled receptor F3): (TS28, RT-PCR) PMID:15780750; (TS28, RNA in situ) PMID:15780750
- Pou2f3 (POU domain, class 2, transcription factor 3): (TS28, immunohistochemistry) PMID:28734079
- Hes6 (hairy and enhancer of split 6): (TS26, RNA in situ) PMID:21322090
- Tas2r118 (taste receptor, type 2, member 118): (TS28, RT-PCR) PMID:24367558
- Tas2r138 (taste receptor, type 2, member 138): (TS28, RT-PCR) PMID:24367558
- Prr15 (proline rich 15): (TS25, RNA in situ) PMID:12768423
- Calhm2 (calcium homeostasis modulator family member 2): (TS28, RT-PCR) PMID:28734079
- Gnb1 (guanine nucleotide binding protein (G protein), beta 1): (TS28, RT-PCR) PMID:24367558
- Tph2 (tryptophan hydroxylase 2): (TS27, RT-PCR) PMID:16989820; (TS27, immunohistochemistry) PMID:16989820; 3 more
- Six1 (sine oculis-related homeobox 1): (TS26, immunohistochemistry) PMID:37181748
- Tas2r131 (taste receptor, type 2, member 131): (TS28, RT-PCR) PMID:26377344; (TS28, RT-PCR) PMID:24367558; 1 more
- Plcb2 (phospholipase C, beta 2): (TS28, immunohistochemistry) PMID:24367558; (TS28, RT-PCR) PMID:24367558
- Gap43 (growth associated protein 43): (TS26, immunohistochemistry) PMID:10212310; (TS23, immunohistochemistry) PMID:20109530; 1 more
- Calhm1 (calcium homeostasis modulator 1): (TS28, knock-in reporter) PMID:28734079; (TS28, RT-PCR) PMID:28734079
- Trp63 (transformation related protein 63): (TS28, immunohistochemistry) PMID:19038788; (TS27, immunohistochemistry) PMID:19038788
- Pkd2l1 (polycystic kidney disease 2-like 1): (TS28, RNA in situ) PMID:16805797
- Ptch1 (patched 1): (TS24, RNA in situ) PMID:10096602; (TS22, RNA in situ) PMID:10096602; 1 more
- Wnt11 (WNT family member 11): (TS23, RNA in situ) PMID:19014928
- Krt8 (keratin 8): (TS23, immunohistochemistry) PMID:20109530; (TS23, immunohistochemistry) PMID:12541313; 4 more
- Mirc35hg (microRNA cluster 35, host gene): (TS28, knock-in reporter) PMID:23341629
- Calhm3 (calcium homeostasis modulator 3): (TS28, RT-PCR) PMID:28734079
- Trpm5 (transient receptor potential cation channel, subfamily M, member 5): (TS28, knock-in reporter) PMID:25940069; (TS28, RT-PCR) PMID:24367558; 1 more
- Pax9 (paired box 9): (TS27, RNA in situ) PMID:27287879
- Alk (anaplastic lymphoma kinase): (TS22, immunohistochemistry) PMID:16458083; (TS24, immunohistochemistry) PMID:16458083
- Gnat3 (G protein subunit alpha transducin 3): (TS28, RT-PCR) PMID:24367558; (TS28, immunohistochemistry) PMID:16989820; 3 more
- Slk (STE20-like kinase): (TS22, immunohistochemistry) PMID:12480135
